# Hyperlipoproteinemia Type III

Organism: Homo sapiens
Source: Enrichr library DisGeNET
Set type: genes associated with a disease
Resource: https://www.disgenet.org

Genes (17):
- APOA1 (apolipoprotein A1)
- APOA5 (apolipoprotein A5)
- APOB (apolipoprotein B)
- APOC2 (apolipoprotein C2)
- APOC3 (apolipoprotein C3)
- APOE (apolipoprotein E)
- CAD (carbamoyl-phosphate synthetase 2, aspartate transcarbamylase, and dihydroorotase)
- CD44 (CD44 molecule (IN blood group))
- CETP (cholesteryl ester transfer protein)
- CYP7A1 (cytochrome P450 family 7 subfamily A member 1)
- HLP (hyperkeratosis lenticularis perstans)
- HPSE (heparanase)
- IAPP (islet amyloid polypeptide)
- LDLR (low density lipoprotein receptor)
- LPL (lipoprotein lipase)
- TNFRSF10A (TNF receptor superfamily member 10a)
- TNFRSF25 (TNF receptor superfamily member 25)
